Organism: Danio rerio
Source: FishEnrichr library Phenotype GeneRIF
Set type: genes linked to the term through PubMed papers that mention both

Genes (15):
- gsk3ba (glycogen synthase kinase 3 beta, genome duplicate a)
- brd2a (bromodomain containing 2a)
- tshz1 (teashirt zinc finger homeobox 1)
- mir9-7 (microRNA 9-7)
- sox21a (SRY-box transcription factor 21a)
- plxnb2b (plexin b2b)
- gli1 (GLI family zinc finger 1)
- pbx4 (pre-B-cell leukemia transcription factor 4)
- pbx2 (pre-B-cell leukemia homeobox 2)
- gbx1 (gastrulation brain homeobox 1)
- lgr4 (leucine rich repeat containing G protein-coupled receptor 4)
- lgr6 (leucine rich repeat containing G protein-coupled receptor 6)
- pax2a (paired box 2a)
- plxnb2a.1 (plexin b2a, tandem duplicate 1)
- wnt8a (wingless-type MMTV integration site family, member 8a)

Set: midbrain hindbrain boundary neural tube
